Organism: Homo sapiens
Source: miEAA, NPInter precursor

microRNAs (1):
hsa-mir-196a-2

microRNA set: NONHSAG038845
